phototransduction, UV (GO:0007604)
Homo sapiens, miEAA, GO Annotations indirect mature

microRNAs (24):
hsa-miR-1248, hsa-miR-1277-5p, hsa-miR-136-3p, hsa-miR-190a-3p, hsa-miR-204-5p, hsa-miR-211-5p, hsa-miR-329-3p, hsa-miR-362-3p, hsa-miR-3675-3p, hsa-miR-3924, hsa-miR-3941, hsa-miR-4684-5p, hsa-miR-4714-3p, hsa-miR-4755-5p, hsa-miR-4778-3p, hsa-miR-4789-3p, hsa-miR-4789-5p, hsa-miR-5006-3p, hsa-miR-5011-5p, hsa-miR-505-3p, hsa-miR-603, hsa-miR-623, hsa-miR-6875-3p, hsa-miR-8485
